# abnormal diaphragm development

Organism: Mus musculus (genes given as human orthologs)
Source: Harmonizome dataset MPO Gene-Phenotype Associations
Set type: phenotype
Association: gene-phenotype associations from phenotyping studies of knockout mice
Measurement: association by various assays depending on phenotype

malformation or incomplete differentiation of the thin musculomembranous barrier separating the abdominal and thoracic cavities and functioning in respiration (Mammalian Phenotype Ontology, MP_0012251)

Genes (11):
- FGFRL1 (fibroblast growth factor receptor like 1)
- FREM1 (FRAS1 related extracellular matrix 1)
- GAB1 (GRB2 associated binding protein 1)
- KIF7 (kinesin family member 7)
- LOX (lysyl oxidase)
- MET (MET proto-oncogene, receptor tyrosine kinase)
- NMNAT2 (nicotinamide nucleotide adenylyltransferase 2)
- PAX3 (paired box 3)
- PDGFRA (platelet derived growth factor receptor alpha)
- SLIT3 (slit guidance ligand 3)
- WT1 (WT1 transcription factor)

Link: http://www.informatics.jax.org/searches/Phat.cgi?id=MP:0012251
